Congenital Upper Extremity Deformities
Homo sapiens, Rat Genome Database disease ontology annotations

Congenital structural abnormalities of the UPPER EXTREMITY.

Identifier: DOID:9004402
Synonyms: congenital upper limb deformities
Parent terms: is a Congenital Limb Deformities
Child terms with annotated genes: Holt-Oram syndrome (3); thrombocytopenia-absent radius syndrome (1); Congenital Hand Deformities (94)
Evidence codes: EXP inferred from experiment

Genes annotated directly (1):
- EZH2 (enhancer of zeste 2 polycomb repressive complex 2 subunit): EXP from CTD PMID:26424790

Further genes annotated to more specific terms (96):
- ARID1B (AT-rich interaction domain 1B)
- EP300 (EP300 lysine acetyltransferase)
- ATP6V1C1 (ATPase H+ transporting V1 subunit C1)
- KLHL7 (kelch like family member 7)
- TBC1D24 (TBC1 domain family member 24)
- GDF5 (growth differentiation factor 5)
- CRLF1 (cytokine receptor like factor 1)
- PAX3 (paired box 3)
- EIF4A3 (eukaryotic translation initiation factor 4A3)
- PLIN4 (perilipin 4)
- WNT7A (Wnt family member 7A)
- FGF16 (fibroblast growth factor 16)
- SMARCA4 (SWI/SNF related BAF chromatin remodeling complex subunit ATPase 4)
- PIEZO2 (piezo type mechanosensitive ion channel component 2)
- TBX5 (T-box transcription factor 5)
- SALL1 (spalt like transcription factor 1)
- SOX4 (SRY-box transcription factor 4)
- CDH3 (cadherin 3)
- KCNH1 (potassium voltage-gated channel subfamily H member 1)
- GALNT13 (polypeptide N-acetylgalactosaminyltransferase 13)
- SMARCC2 (SWI/SNF related BAF chromatin remodeling complex subunit C2)
- KDM8 (lysine demethylase 8 (putative))
- LOC107988032
- HOXD13 (homeobox D13)
- TPM2 (tropomyosin 2)
- SETBP1 (SET binding protein 1)
- CDH1 (cadherin 1)
- FGD1 (FYVE, RhoGEF and PH domain containing 1)
- ATP6V1B2 (ATPase H+ transporting V1 subunit B2)
- TGFB2 (transforming growth factor beta 2)
- SMAD4 (SMAD family member 4)
- BCL10 (BCL10 immune signaling adaptor)
- INTS1 (integrator complex subunit 1)
- ARSL (arylsulfatase L)
- FGFR1 (fibroblast growth factor receptor 1)
- SMARCA2 (SWI/SNF related BAF chromatin remodeling complex subunit ATPase 2)
- NSD1 (nuclear receptor binding SET domain protein 1)
- CLCF1 (cardiotrophin like cytokine factor 1)
- GJB2 (gap junction protein beta 2)
- PTH1R (parathyroid hormone 1 receptor)
- BICRA (BRD4 interacting chromatin remodeling complex associated protein)
- ARID1A (AT-rich interaction domain 1A)
- CDH11 (cadherin 11)
- LMBR1 (limb development membrane protein 1)
- NOG (noggin)
- MYL11 (myosin light chain 11)
- RBM8A (RNA binding motif protein 8A)
- DCHS1 (dachsous cadherin-related 1)
- FANCE (FA complementation group E)
- SPECC1L-ADORA2A (SPECC1L-ADORA2A readthrough (NMD candidate))
- PTHLH (parathyroid hormone like hormone)
- SMARCD1 (SWI/SNF related BAF chromatin remodeling complex subunit D1)
- FBLN1 (fibulin 1)
- MET (MET proto-oncogene, receptor tyrosine kinase)
- HYLS1 (HYLS1 centriolar and ciliogenesis associated)
- OPA1 (OPA1 mitochondrial dynamin like GTPase)
- CNTNAP1 (contactin associated protein 1)
- LTBP3 (latent transforming growth factor beta binding protein 3)
- KYNU (kynureninase)
- SOX9 (SRY-box transcription factor 9)
- DPF2 (double PHD fingers 2)
- FGFR3 (fibroblast growth factor receptor 3)
- ARID2 (AT-rich interaction domain 2)
- KCNN3 (potassium calcium-activated channel subfamily N member 3)
- MID1 (midline 1)
- KIF7 (kinesin family member 7)
- L1CAM (L1 cell adhesion molecule)
- OFD1 (OFD1 centriole and centriolar satellite protein)
- TGDS (TDP-glucose 4,6-dehydratase)
- MGP (matrix Gla protein)
- RBBP8 (RB binding protein 8, endonuclease)
- SALL4 (spalt like transcription factor 4)
- PRG4 (proteoglycan 4)
- SPECC1L (sperm antigen with calponin homology and coiled-coil domains 1 like)
- FLNA (filamin A)
- GIGYF1 (GRB10 interacting GYF protein 1)
- ROR2 (ROR family WNT receptor 2)
- DLX5 (distal-less homeobox 5)
- LMNA (lamin A/C)
- MAP3K7 (mitogen-activated protein kinase kinase kinase 7)
- TFAP2B (transcription factor AP-2 beta)
- PDE4D (phosphodiesterase 4D)
- TP63 (tumor protein p63)
- SOX11 (SRY-box transcription factor 11)
- NOD2 (nucleotide binding oligomerization domain containing 2)
- ADAMTSL2 (ADAMTS like 2)
- TRPS1 (transcriptional repressor GATA binding 1)
- BHLHA9 (basic helix-loop-helix family member a9)
- OGT (O-linked N-acetylglucosamine (GlcNAc) transferase)
- HOXA13 (homeobox A13)
- MYBPC1 (myosin binding protein C1)
- SMARCB1 (SWI/SNF related BAF chromatin remodeling complex subunit B1)
- CHD7 (chromodomain helicase DNA binding protein 7)
- SH3PXD2B (SH3 and PX domains 2B)
- FAT4 (FAT atypical cadherin 4)
- SMARCE1 (SWI/SNF related BAF chromatin remodeling complex subunit E1)
